# Purpura

Organism: Homo sapiens
Source: Harmonizome dataset CTD Gene-Disease Associations
Set type: disease
Association: gene-disease associations by manual literature curation
Measurement: association by literature curation

Genes (366):
TNF, BAX, IL6, IL1B, COL1A1, CDKN1A, TGFB1, CYP3A4, VEGFA, IGF1, BCL2, IL4, CASP8, CASP3, CCL2, DDIT3, AGT, CAT, CDKN1B, DUSP1, RB1, MMP3, JUN, EGR1, PTGS2,
ABCB1, IFNG, AKT1, SLC22A2, CCN2, CYP1A2, MAPK3, ARC, FOS, CCNA2, CDK2, TP53, NOS2, MAPK1, NOS3, CXCL8, BIRC5, RGS4, RELA, VCAM1, MYC, BCL2L1, CALM1, BID, CTSB,
IL1A, ENC1, ATF3, MPO, ADORA2A, GAD1, POMC, NFKBIA, HSPD1, SRSF1, MMP2, SLC22A6, TIMP1, S100A9, PLAT, GADD45A, PDGFB, BAD, NFKB1, FGF2, CCNB1, PARP1, RND3, SOD1, IL10,
CFLAR, CAP2, VWF, COL3A1, CYP3A5, SERPINE1, CXCL10, PRKCZ, CCNE1, SLC22A7, SGK1, CASP9, IL2, F3, ATM, NFE2L1, HPCAL1, CD44, DNAJA1, UNG, CYP2C9, EGFR, GFAP, NOS1, NR4A1,
CTNNB1, LAMC1, HPGD, IRF9, LDLR, TOM1, DNMBP, DNAJB1, MBP, CCND1, PTGIS, SLC16A1, SLC22A8, TOB1, MMP1, JUNB, NR3C1, SLC3A2, PON1, ABCC3, NCOA3, ABCC2, TFRC, MCL1, NR1I2,
ICAM1, PRKCB, THBS1, PCNA, CYP1A1, PCBP1, TGFA, CDK4, HSPA1A, HPCAL4, BMP2K, HSPB1, SLC7A11, BCL2L11, STAT3, WNT5A, DNASE1, TXNIP, PPP1R15A, CHEK2, EDNRB, AP1G1, RASGRF1, CCL3, HSPA1B,
EIF5, SCG2, PLXNB2, NUPR1, GAL, SMAD7, IL12A, E2F1, MAPK14, PECAM1, NFKBIB, HMGCS1, ADAM19, CDC25A, FOSL2, GATA3, ACE, DRD5, YBX3, SERPINH1, PHGDH, PER2, FOSL1, CDC42, SCN1B,
CX3CL1, PRKCD, FST, GSK3B, CYP19A1, LEP, F2, HMOX1, GNG11, SERPINB2, CXCL2, SLC22A5, SPP1, SRSF3, CKB, CLIC1, BTG1, G0S2, FOXO1, BAZ1A, TNFRSF1A, CALCA, PDGFRA, NLRP3, AGO2,
IFRD1, UBE2C, SYNE1, PLEKHG1, ENTPD3, MCM6, GABRG2, MKI67, SLC22A1, HSPA8, HSPE1, CDH2, GRIN3B, WBP2, PCDH7, MMP14, SLC2A3, H2AX, FOSB, CBLN1, PTN, SEMA4B, CLU, GSTM1, PIGA,
CYCS, DHFR, SPARC, EDNRA, MDK, SELP, JUND, CES2, CASP2, PDGFRB, STAR, MMP9, ALB, DEPP1, SERPINA3, NINJ1, RGS2, PRKCE, WARS1, ITGB5, TBXA2R, S100A8, PENK, TNFRSF11B, ITGB1,
HTR3A, GRM5, SLC6A9, TWF2, GPX2, TRAF3IP2, HTR2A, KCNT1, BBC3, ID3, LCK, CYBB, PSAP, EBP, LDB2, STAT6, SCD, DUSP6, MAP2K2, ASNS, CRH, ARRDC3, LTB, CCND3, SYT11,
EIF5A, SEPTIN8, TXNRD1, CYP2D6, YWHAE, PTBP2, NPY, TGFB2, IL12B, FN1, BAK1, DRD1, HSP90B1, EIF4EBP1, LPIN1, CLSTN1, NME6, EPHB3, CNR1, PTX3, UGT1A1, SNCA, CRYAB, CYP2C8, FPR1,
CCND2, STAT5A, PER1, MAPK8, ERBB2, PLAUR, SOD2, RNF144B, SFPQ, HGF, ABCC1, LCN2, COL18A1, CDK1, ID2, ABLIM3, UBC, LITAF, TF, PLLP, PPIH, SEMA4D, RERG, DDIT4, IGF1R,
SLC19A1, SOCS5, SNRPA, HERPUD1, SQSTM1, COL1A2, HSP90AA1, IGSF1, GPRC5C, SALL1, PHLDB1, PPAN, TMOD1, GJB2, CD55, PLPP3, DUSP5, ATP1B2, GPNMB, FOXN3, TIMP4, ABCC4, NR1D1, CKS2, PRP4K,
SEMA3B, NCF4, NCOA2, EEF1A1, FLRT2, TRIM28, PPFIBP1, SLC6A7, CAMK2A, LTF, TBX21, AMIGO2, CPM, SLC7A5, PTGES, SEC31A

Link: http://ctdbase.org/detail.go?type=disease&acc=MESH:D011693
